visual perception
Bos taurus, Gene Ontology annotations

The series of events required for an organism to receive a visual stimulus, convert it to a molecular signal, and recognize and characterize the signal. Visual stimuli are detected in the form of photons and are processed to form an image.

Identifier: GO:0007601
Synonyms: sense of sight; sensory visual perception; vision
Parent terms: is a sensory perception of light stimulus
Child terms with annotated genes: detection of light stimulus involved in visual perception (13)
Aspect: biological process
Evidence codes: IBA biological aspect of ancestor; IEA electronic annotation; ISS sequence or structural similarity

Genes annotated directly (6):
- CABP1 (calcium binding protein 1): involved in, ISS; IBA
- CABP2 (calcium binding protein 2): involved in, ISS; IBA
- CNGB1 (cyclic nucleotide gated channel subunit beta 1): involved in, IEA; ISS
- CRYBA4 (crystallin beta A4): involved in, IEA; IBA
- DRAM2 (DNA damage regulated autophagy modulator 2): involved in, IEA; ISS
- GUCA1A (guanylate cyclase activator 1A): involved in, ISS; IBA; IEA

Genes annotated directly: involved in, IEA (37):
- TH (tyrosine hydroxylase)
- GNAT2 (G protein subunit alpha transducin 2)
- COL2A1 (collagen type II alpha 1 chain)
- GNAT1 (G protein subunit alpha transducin 1)
- CNGA1 (cyclic nucleotide gated channel subunit alpha 1)
- OPN1LW (opsin 1, long wave sensitive)
- PRPH2 (peripherin 2)
- RHO (rhodopsin)
- IMPG2 (interphotoreceptor matrix proteoglycan 2)
- RD3 (RD3 regulator of GUCY2D)
- GJA3 (gap junction protein alpha 3)
- OPN1SW (opsin 1, short wave sensitive)
- RRH (retinal pigment epithelium-derived rhodopsin homolog)
- PDE6A (phosphodiesterase 6A)
- BBS2 (Bardet-Biedl syndrome 2)
- GRK1 (G protein-coupled receptor kinase 1)
- COL1A1 (collagen type I alpha 1 chain)
- RS1 (retinoschisin 1)
- CRYAA (crystallin alpha A)
- ATF6 (activating transcription factor 6)
- WFS1 (wolframin ER transmembrane glycoprotein)
- MYO7A (myosin VIIA)
- PDE6G (phosphodiesterase 6G)
- CNGB3 (cyclic nucleotide gated channel subunit beta 3)
- IMPG1 (interphotoreceptor matrix proteoglycan 1)
- SLC24A1 (solute carrier family 24 member 1)
- TRPM1 (transient receptor potential cation channel subfamily M member 1)
- RGR (retinal G protein coupled receptor)
- OPN4 (opsin 4)
- PDE6H (phosphodiesterase 6H)
- GPR179 (G protein-coupled receptor 179)
- NYX (nyctalopin)
- ROM1 (retinal outer segment membrane protein 1)
- OPN5 (opsin 5)
- ABCA4 (ATP binding cassette subfamily A member 4)
- CACNA1F (calcium voltage-gated channel subunit alpha1 F)
- KCNK9 (potassium two pore domain channel subfamily K member 9)

Genes annotated directly: involved in, IBA (14):
CRYGB, GPATCH11, LOC538688, CRYBB1, GUCY2F, CRYGA, CRYGS, CRYBA2, CRYBG3, CRYBB2, CRYBA1, CRYBB3, CABP5, ADGRV1

Genes annotated directly: involved in, IBA; IEA (5):
CABP4 CRYGC CRYGD GUCA1B PDE6C

Genes annotated directly: involved in, ISS (4):
- GJD2 (gap junction protein delta 2)
- RDH12 (retinol dehydrogenase 12)
- OPA3 (outer mitochondrial membrane lipid metabolism regulator OPA3)
- SLC4A10 (solute carrier family 4 member 10)

Further genes annotated to more specific terms (8):
- REEP6 (receptor accessory protein 6)
- GNAT3 (G protein subunit alpha transducin 3)
- RPE65 (retinoid isomerohydrolase RPE65)
- CEP250 (centrosomal protein 250)
- TULP1 (TUB like protein 1)
- PRCD (photoreceptor disc component)
- GRM6 (glutamate metabotropic receptor 6)
- RGS9BP (regulator of G protein signaling 9 binding protein)
